Organism: Rattus norvegicus
Source: DrugCentral

Targets (4):
- Oprd1 (opioid receptor, delta 1): pEC50 8.7; gpcr
- Oprk1 (opioid receptor, kappa 1): pEC50 8.7; gpcr
- Oprm1 (opioid receptor, mu 1): pEC50 8.7; gpcr
- Sigmar1 (sigma non-opioid intracellular receptor 1): pEC50 8.7; gpcr

Compound: ketobemidone
